Curated Gene Ontology annotations of one organism
Evidence codes: ISS sequence or structural similarity

3'-5' DNA helicase activity (molecular function, GO:0043138)
- P04008 (Large T antigen): enables, ISS

ATP hydrolysis activity (molecular function, GO:0016887)
- P04008: enables, ISS

host cell nucleus (cellular component, GO:0042025)
- P04009 (Small t antigen): located in, ISS
- P04010 (Major capsid protein VP1): located in, ISS

Organism: B-lymphotropic polyomavirus
